Relations of Homo sapiens OTUD6A in MSigDB transcription factor motif sets, through Pathway Commons

OTUD6A has its expression controlled by FOXO4.